# regulation of histone modification (GO:0031056)

Organism: Danio rerio
Source: FishEnrichr library GO Biological Process 2018
Set type: genes annotated to a Gene Ontology biological process

Genes (25):
- hoxb1b (homeobox B1b)
- LOC568955
- paf1 (PAF1 homolog, Paf1/RNA polymerase II complex component)
- parga (poly (ADP-ribose) glycohydrolase a)
- pargl (poly (ADP-ribose) glycohydrolase, like)
- pbx4 (pre-B-cell leukemia transcription factor 4)
- pknox1
- prdm10 (PR domain containing 10)
- prdm9 (PR domain containing 9)
- rerea (arginine-glutamic acid dipeptide (RE) repeats a)
- si:ch211-113e8
- si:ch211-269m15
- si:dkey-154p10
- si:dkeyp-84f3
- ube2nb (ubiquitin-conjugating enzyme E2Nb)
- zbtb21 (zinc finger and BTB domain containing 21)
- zbtb35 (zinc finger and BTB domain containing 35)
- zfp64 (zinc finger protein 64 homolog (mouse))
- znf142 (zinc finger protein 142)
- znf280d (zinc finger protein 280D)
- znf451 (zinc finger protein 451)
- znf507 (zinc finger protein 507)
- znf513a (zinc finger protein 513a)
- znf827 (zinc finger protein 827)
- znhit1 (zinc finger, HIT-type containing 1)
